CTD Gene-Disease Associations
Organism: Homo sapiens
Source: Harmonizome
Disease-gene interactions from manually curated literature

## MICROCEPHALY, SEIZURES, AND DEVELOPMENTAL DELAY
Genes: PNKP

## Muscular Dystrophy, Oculopharyngeal
OMIM mapping confirmed by DO. [SN]. (Human Disease Ontology, DOID_11719)
Genes: PABPN1

## Inflammatory Bowel Disease 22
Genes: IBD22

## Tooth Agenesis, Selective, 3
Genes: PAX9

## Arthrogryposis multiplex congenita neurogenic type
Genes: ERGIC1

## Ossification of the posterior longitudinal ligament of the spine
A disorder characterized by benign depositions of calcium in the posterior longitudinal ligament. Signs and symptoms result from the compression of nerve roots and include motor and sensory disturbances in the lower and upper extremities, and pain in the neck and arms. (Experimental Factor Ontology, EFO_0005895)
Genes: COL6A1, OPLL, ENPP1

## Major Affective Disorder 1
Genes: XBP1, MAFD1, SLC6A3

## Cardiomyopathy, Dilated, 1K
Genes: CMD1K

## Groenouw type I corneal dystrophy
Genes: TGFBI

## Anal Canal Carcinoma
An anal canal cancer that derives_from epithelial cells. (Human Disease Ontology, DOID_6126)
Genes: ANC

## MUSCULAR DYSTROPHY-DYSTROGLYCANOPATHY (LIMB-GIRDLE), TYPE C, 5
Genes: FKRP

## Osteogenesis Imperfecta
An osteochondrodysplasia that has_material_basis_in a deficiency in type-I collagen which results_in brittle bones and defective connective tissue. (Human Disease Ontology, DOID_12347)
Genes: CRTAP, SPARC, P3H1, COL1A1

## Amelogenesis Imperfecta, Type IV
Genes: DLX3

## PSEUDOHYPOPARATHYROIDISM, TYPE IA
Genes: GNAS

## Ring dermoid of cornea
Genes: PITX2

## Epilepsy, Rolandic
Genes: ECT, GRIN2A

## Nemaline myopathy 4
Genes: TPM2

## Cone-Rod Dystrophy 1
Genes: CORD1

## Telomeric 22q13 Monosomy Syndrome
Genes: SHANK3, INS

## Amelogenesis imperfecta pigmented hypomaturation type
Genes: KLK4, MMP20

## Contiguous Abcd1/Dxs1375e Deletion Syndrome
Genes: BCAP31

## Microphthalmia, Syndromic 4
Genes: ANOP1

## Spherocytosis, Type 1
Genes: ANK1

## Supranuclear Palsy, Progressive, 2
Genes: PSNP2

## Brachydactyly type A2
Genes: GDF5, BMPR1B

## Amish Infantile Epilepsy Syndrome
Genes: ST3GAL5

## Hemochromatosis, type 4
Hemochromatosis type 4 (also called ferroportin disease) is a form of rare hereditary hemochromatosis (HH; see this term), a group of diseases characterized by excessive tissue iron deposition of genetic origin. (Orphanet Rare Disease Ontology, Orphanet_139491)
Genes: SLC40A1

## End Stage Liver Disease
Genes: MAOA, ABCB4, NOS1, TSPO

## Corneal Opacity
A reduction of corneal clarity. (Human Phenotype Ontology, HP_0007957)
Genes: SLC4A4, GLB1, JAG1

## Limb-girdle muscular dystrophy, type 1B
Genes: LMNA

